Gene list: PMC5094146-12864 2016 3216 MOESM1 ESM.docx-3-Table S4 List Of DEGs Down-Regulated In The Iron Defecient Group
Species: Homo sapiens
Database: Enrichr library Rummagene signatures
Study: PMC5094146
Set type: gene sets mined from supplementary tables of open-access papers
Resource: https://rummagene.com/

Labelled down (54):
- DUSP5 (dual specificity phosphatase 5)
- COCH (cochlin)
- SLC7A14 (solute carrier family 7 member 14)
- CADPS2 (calcium dependent secretion activator 2)
- OTULINL (OTU deubiquitinase with linear linkage specificity like)
- PLCXD3 (phosphatidylinositol specific phospholipase C X domain containing 3)
- EDNRB (endothelin receptor type B)
- TRHDE (thyrotropin releasing hormone degrading enzyme)
- SERTM1 (serine rich and transmembrane domain containing 1)
- KIT (KIT proto-oncogene, receptor tyrosine kinase)
- OLFM4 (olfactomedin 4)
- CLVS2 (clavesin 2)
- HTR2A (5-hydroxytryptamine receptor 2A)
- VWA5A (von Willebrand factor A domain containing 5A)
- PCSK2 (proprotein convertase subtilisin/kexin type 2)
- UNC5D (unc-5 netrin receptor D)
- NR2F2 (nuclear receptor subfamily 2 group F member 2)
- LOX (lysyl oxidase)
- SH3GL2 (SH3 domain containing GRB2 like 2, endophilin A1)
- F5 (coagulation factor V)
- GLRA3 (glycine receptor alpha 3)
- NPY2R (neuropeptide Y receptor Y2)
- GDA (guanine deaminase)
- PAK3 (p21 (RAC1) activated kinase 3)
- GABRE (gamma-aminobutyric acid type A receptor subunit epsilon)
- EPDR1 (ependymin related 1)
- RAB9B (RAB9B, member RAS oncogene family)
- FILIP1 (filamin A interacting protein 1)
- SEMA3E (semaphorin 3E)
- ASB18 (ankyrin repeat and SOCS box containing 18)
- PRSS12 (serine protease 12)
- CARTPT (CART prepropeptide)
- KCNQ5 (potassium voltage-gated channel subfamily Q member 5)
- SV2B (synaptic vesicle glycoprotein 2B)
- FRRS1L (ferric chelate reductase 1 like)
- NTNG1 (netrin G1)
- TTC39B (tetratricopeptide repeat domain 39B)
- AEBP1 (AE binding protein 1)
- ENTPD4 (ectonucleoside triphosphate diphosphohydrolase 4)
- C7 (complement C7)
- CDH9 (cadherin 9)
- FIBCD1 (fibrinogen C domain containing 1)
- DCHS2 (dachsous cadherin-related 2)
- HS6ST2 (heparan sulfate 6-O-sulfotransferase 2)
- AK5 (adenylate kinase 5)
- AKAP12 (A-kinase anchoring protein 12)
- PPP4R4 (protein phosphatase 4 regulatory subunit 4)
- NETO1 (neuropilin and tolloid like 1)
- SLIT2 (slit guidance ligand 2)
- CD24 (CD24 molecule)
- B3GALNT1 (beta-1,3-N-acetylgalactosaminyltransferase 1 (Globoside blood group))
- AQP3 (aquaporin 3 (Gill blood group))
- STMN1 (stathmin 1)
- TNFAIP8 (TNF alpha induced protein 8)
